# positive regulation of dendrite extension

Organism: Mus musculus
Source: miEAA, miRPathDB GO Biological process mature

microRNAs (1):
mmu-miR-27a-5p
